# mRNA splicing, via spliceosome (GO:0000398)

Organism: Caenorhabditis elegans
Source: WormEnrichr library Coexpression Predicted GO Biological Process 2018
Set type: genes predicted for the term from their co-expression with genes already linked to it

Genes (133):
cir-1, F49C12.11, pcn-1, skp-1, cks-1, ham-3, epg-6, gfl-1, sam-4, mrg-1, rfc-2, T19H12.2, csc-1, vps-72, cyn-10, mdt-19, brc-1, pqbp-1.1, lsm-4, efl-1, hlh-2, snrp-3, mog-2, kbp-2, npp-18,
snr-2, sut-6, asd-1, snr-4, mig-14, hcp-6, sftb-6, mdt-18, eme-1, hpl-2, sftb-2, dpff-1, lin-54, rbm-22, taf-10, set-1, mog-3, ari-1.2, lin-37, bub-3, ubc-18, bir-1, dpy-30, snr-6, lin-53,
knl-3, cdt-1, pbrm-1, nrde-3, rnp-2, gtf-2F2, rfc-3, rsp-8, rpb-7, hel-1, ung-1, apc-11, pig-1, rsp-2, ccdc-55, repo-1, snr-1, cdl-1, ced-9, F33H2.3, smo-1, acin-1, rnp-3, mis-12, frg-1,
rsp-4, snr-5, cfim-1, sex-1, snu-13, rsp-6, rnp-7, top-1, unc-37, chaf-1, mag-1, cpsf-4, kle-2, dscc-1, his-72, elof-1, cpf-2, Y48A6B.3, ran-1, ned-8, rnp-4, act-2, crn-1, tba-1, mcm-7,
flh-3, lin-65, cyb-1, sas-6, prp-40, smu-2, lsm-1, cyk-4, baf-1, kin-10, pmlr-1, bud-31, hda-3, cec-4, hrpa-1, cyn-12, uaf-2, ubc-3, snr-3, F22B5.10, ceh-21, snfc-5, tipn-1, rbx-1, rpa-2,
pola-1, fndc-1, ceh-39, zen-4, swan-1, ash-2, dss-1, mdf-2
